glucagon-like peptide 1 receptor activity
Canis lupus familiaris, Gene Ontology annotations

Combining with glucagon-like peptide 1 and transmitting the signal across the membrane by activating an associated G-protein.

Identifier: GO:0044508
Parent terms: is a G protein-coupled peptide receptor activity
Aspect: molecular function
Evidence codes: IEA electronic annotation

Genes annotated directly (1):
- GLP1R (glucagon like peptide 1 receptor): enables, IEA
